Organism: Homo sapiens
Source: DisGeNET, curated associations
Class: Finding

Associated genes (84):
- ADM (adrenomedullin): score 0.30; CTD; 1 papers
- AGER (advanced glycosylation end-product specific receptor): score 0.30; CTD; 1 papers
- AGT (angiotensinogen): score 0.30; CTD; 1 papers
- AIF1 (allograft inflammatory factor 1): score 0.30; CTD; 1 papers
- ALOX12 (arachidonate 12-lipoxygenase, 12S type): score 0.30; CTD; 1 papers
- ALOX5 (arachidonate 5-lipoxygenase): score 0.30; CTD; 1 papers
- AVP (arginine vasopressin): score 0.30; CTD; 1 papers
- BDKRB1 (bradykinin receptor B1): score 0.30; CTD; 3 papers
- BDKRB2 (bradykinin receptor B2): score 0.30; CTD; 3 papers
- CACNA2D1 (calcium voltage-gated channel auxiliary subunit alpha2delta 1): score 0.30; CTD; 3 papers
- CALCA (calcitonin related polypeptide alpha): score 0.30; CTD; 4 papers
- CAMK2A (calcium/calmodulin dependent protein kinase II alpha): score 0.30; CTD; 1 papers
- CCKBR (cholecystokinin B receptor): score 0.30; CTD; 1 papers
- CNR1 (cannabinoid receptor 1): score 0.30; CTD; 1 papers
- CNR2 (cannabinoid receptor 2): score 0.30; CTD; 2 papers
- COMT (catechol-O-methyltransferase): score 0.30; CTD; 1 papers
- CRHR1 (corticotropin releasing hormone receptor 1): score 0.30; CTD; 1 papers
- CSK (C-terminal Src kinase): score 0.30; CTD; 1 papers
- DRD3 (dopamine receptor D3): score 0.30; CTD; 1 papers
- EDN1 (endothelin 1): score 0.30; CTD; 1 papers
- FOS (Fos proto-oncogene, AP-1 transcription factor subunit): score 0.30; CTD; 1 papers
- GDNF (glial cell derived neurotrophic factor): score 0.30; CTD; 1 papers
- GFAP (glial fibrillary acidic protein): score 0.30; CTD; 1 papers
- GRIN1 (glutamate ionotropic receptor NMDA type subunit 1): score 0.30; CTD; 1 papers
- GRIN2B (glutamate ionotropic receptor NMDA type subunit 2B): score 0.30; CTD; 1 papers
- HMGB1 (high mobility group box 1): score 0.30; CTD; 1 papers
- HOXD1 (homeobox D1): score 0.30; CTD; 1 papers
- HTR2A (5-hydroxytryptamine receptor 2A): score 0.30; CTD; 2 papers
- IGF1 (insulin like growth factor 1): score 0.30; CTD; 1 papers
- IL1A (interleukin 1 alpha): score 0.30; CTD; 1 papers
- IL1B (interleukin 1 beta): score 0.30; CTD; 6 papers
- IL1RN (interleukin 1 receptor antagonist): score 0.30; CTD; 4 papers
- IL6 (interleukin 6): score 0.30; CTD; 3 papers
- CXCL8 (C-X-C motif chemokine ligand 8): score 0.30; CTD; 2 papers
- IL10 (interleukin 10): score 0.30; CTD; 2 papers
- INSR (insulin receptor): score 0.30; CTD; 1 papers
- ITGA2 (integrin subunit alpha 2): score 0.30; CTD; 1 papers
- KNG1 (kininogen 1): score 0.30; CTD; 17 papers
- MC1R (melanocortin 1 receptor): score 0.30; CTD; 1 papers
- MMP3 (matrix metallopeptidase 3): score 0.30; CTD; 1 papers
- MPZ (myelin protein zero): score 0.30; CTD; 1 papers
- NGF (nerve growth factor): score 0.30; CTD; 1 papers
- NOS1 (nitric oxide synthase 1): score 0.30; CTD; 1 papers
- NOS2 (nitric oxide synthase 2): score 0.30; CTD; 2 papers
- NTF3 (neurotrophin 3): score 0.30; CTD; 1 papers
- TNFRSF11B (TNF receptor superfamily member 11b): score 0.30; CTD; 1 papers
- OPRM1 (opioid receptor mu 1): score 0.30; CTD; 1 papers
- P2RX3 (purinergic receptor P2X 3): score 0.30; CTD; 1 papers
- PDYN (prodynorphin): score 0.30; CTD; 1 papers
- PNOC (prepronociceptin): score 0.30; CTD; 2 papers
- PRKCE (protein kinase C epsilon): score 0.30; CTD; 3 papers
- PRKCG (protein kinase C gamma): score 0.30; CTD; 2 papers
- PRKCZ (protein kinase C zeta): score 0.30; CTD; 1 papers
- MAPK1 (mitogen-activated protein kinase 1): score 0.30; CTD; 2 papers
- MAPK3 (mitogen-activated protein kinase 3): score 0.30; CTD; 2 papers
- MAPK7 (mitogen-activated protein kinase 7): score 0.30; CTD; 1 papers
- MAPK8 (mitogen-activated protein kinase 8): score 0.30; CTD; 1 papers
- MAPK9 (mitogen-activated protein kinase 9): score 0.30; CTD; 1 papers
- PTGER1 (prostaglandin E receptor 1): score 0.30; CTD; 1 papers
- PTGS1 (prostaglandin-endoperoxide synthase 1): score 0.30; CTD; 1 papers
- PTGS2 (prostaglandin-endoperoxide synthase 2): score 0.30; CTD; 2 papers
- PTHLH (parathyroid hormone like hormone): score 0.30; CTD; 1 papers
- RAF1 (Raf-1 proto-oncogene, serine/threonine kinase): score 0.30; CTD; 1 papers
- SCN10A (sodium voltage-gated channel alpha subunit 10): score 0.30; CTD; 1 papers
- CCL2 (C-C motif chemokine ligand 2): score 0.30; CTD; 1 papers
- SPARC (secreted protein acidic and cysteine rich): score 0.30; CTD; 1 papers
- SYN2 (synapsin II): score 0.30; CTD; 1 papers
- TAC1 (tachykinin precursor 1): score 0.30; CTD; 9 papers
- TACR1 (tachykinin receptor 1): score 0.30; CTD; 2 papers
- THBD (thrombomodulin): score 0.30; CTD; 1 papers
- TNF (tumor necrosis factor): score 0.30; CTD; 11 papers
- VIP (vasoactive intestinal peptide): score 0.30; CTD; 1 papers
- TRPV1 (transient receptor potential cation channel subfamily V member 1): score 0.30; CTD; 4 papers
- CACNA1H (calcium voltage-gated channel subunit alpha1 H): score 0.30; CTD; 2 papers
- TRPA1 (transient receptor potential cation channel subfamily A member 1): score 0.30; CTD; 3 papers
- CARTPT (CART prepropeptide): score 0.30; CTD; 1 papers
- MFN2 (mitofusin 2): score 0.30; CTD; 1 papers
- PROKR1 (prokineticin receptor 1): score 0.30; CTD; 1 papers
- SCN11A (sodium voltage-gated channel alpha subunit 11): score 0.30; CTD; 1 papers
- P2RX2 (purinergic receptor P2X 2): score 0.30; CTD; 1 papers
- GAL (galanin and GMAP prepropeptide): score 0.30; CTD; 1 papers
- SLC12A5 (solute carrier family 12 member 5): score 0.30; CTD; 1 papers
- TRPV4 (transient receptor potential cation channel subfamily V member 4): score 0.30; CTD; 1 papers
- PROK2 (prokineticin 2): score 0.30; CTD; 1 papers

Disease: Allodynia
UMLS: C0458247
